# positive regulation of creb transcription factor activity

Organism: Homo sapiens
Source: Harmonizome dataset GO Biological Process Annotations
Set type: biological process
Association: gene-biological process associations from curated gene annotations
Measurement: association by literature curation

Any process that activates or increases the frequency, rate or extent of activity of the transcription factor CREB. (Gene Ontology, GO_0032793)

Genes (14):
CAMK1D CRTC1 CRTC2 CRTC3 EPHA5 LRP8 OPRD1 PRKD1 PRKD2 RELN RPS6KA4 RPS6KA5 TSSK4 VEGFA

Link: http://amigo.geneontology.org/amigo/term/GO:0032793
